Organism: Mus musculus
Source: miEAA, miRWalk GO mature

microRNAs (37):
mmu-miR-17-5p, mmu-miR-23b-3p, mmu-miR-34a-5p, mmu-miR-30e-5p, mmu-miR-20a-5p, mmu-miR-9-5p, mmu-miR-301b-3p, mmu-miR-34c-5p, mmu-miR-18a-5p, mmu-miR-24-3p, mmu-miR-210-3p, mmu-miR-27b-3p, mmu-miR-471-5p, mmu-miR-425-5p, mmu-miR-16-5p, mmu-miR-181a-1-3p, mmu-miR-19b-3p, mmu-miR-541-5p, mmu-miR-497a-5p, mmu-miR-106b-5p, mmu-miR-29b-3p, mmu-miR-200a-3p, mmu-miR-340-5p, mmu-miR-7b-5p, mmu-miR-709,
mmu-miR-190a-5p, mmu-miR-124-3p, mmu-miR-324-3p, mmu-miR-451a, mmu-miR-449a-5p, mmu-miR-195a-5p, mmu-miR-122-5p, mmu-miR-758-3p, mmu-miR-503-5p, mmu-miR-15a-5p, mmu-miR-181a-5p, mmu-let-7c-5p

microRNA set: GO0001658 branching involved in ureteric bud morphogenesis
